# Central diaphragmatic hernia

Organism: Homo sapiens
Source: Human Phenotype Ontology gene annotations

A congenital diaphragm defect involving the central tendinous (e.g., amuscular) portion of the diaphragm, whereby the entire rim of diaphragmatic musculature is present.

Genes with this phenotype in their diseases (2):
- PPM1D (protein phosphatase, Mg2+/Mn2+ dependent 1D): intellectual developmental disorder with gastrointestinal difficulties and high pain threshold (OMIM:617450, 1/14)
- SMARCB1 (SWI/SNF related BAF chromatin remodeling complex subunit B1): intellectual disability, autosomal dominant 15 (OMIM:614608, 1/4)

Identifier: HP:0025195
Synonyms: Central hernia
Parent terms: is a Congenital diaphragmatic hernia
